Organism: Homo sapiens
Source: Harmonizome dataset DISEASES Text-mining Gene-Disease Association Evidence Scores
Set type: disease
Association: gene-disease associations from automated text-mining of biomedical literature
Measurement: association by text-mining

Genes (98):
AVP WFS1 AQP2 POMC AVPR2 TRH PRL AQP6 CISD2 GHRH REN NPTX2 AQP7 OXT IGF1 GNRH1 INS CRH HESX1 AQP11 CD68 SCG5 CD1A NPPA AQP8
PROP1 GAL ZIC2 PCSK1 GCG AQP10 AQP3 EFHD1 GLI2 NPS POU1F1 RPN1 MIP OTP AQP1 DHX9 AVPR1B CLCNKA SLC12A1 CD164 CALCA STRADA SIX3 KLHL3 CLCNKB
LEPR AVPR1A AQP4 ARHGAP4 NR1D1 IFNE CRIPTO PTH CCK NPY AQP5 STAB1 ACE UBB CDH16 SIM1 GH1 SST KCNJ1 AFP MN1 TRIM37 ADCY2 SLC6A11 LHX4
NPAS2 KNG1 EIF4G2 CFD MNX1 FIG4 SERPINA6 PDYN POU3F2 CD207 PARG FNDC3A LEP NPTN SATB2 OPA3 TNNT1 GPR83 SOX3 FDX1 CPA6 CUL3 PROS1

Set: diabetes insipidus
